Disease: mitochondrial complex III deficiency nuclear type 6
Species: Danio rerio
Database: Alliance of Genome Resources disease annotations
Description: A mitochondrial complex III deficiency characterized by onset in early childhood of episodic acute lactic acidosis, ketoacidosis, and insulin-responsive hyperglycemia, usually associated with infection and that has material basis in homozygous mutation in the CYC1 gene on chromosome 8q24.
Identifier: DOID:0080115
Synonyms: CYC1-RELATED CONDITION; MC3DN6
Parent terms: is a mitochondrial complex III deficiency
Evidence codes: IEA electronic annotation

Associated genes (1):
- cyc1 (cytochrome c1): implicated via orthology, IEA based on CYC1 (Hsa)
